Rickettsia sibirica: curated Gene Ontology annotations
Source: UniProt-GOA
Evidence codes: ISS sequence or structural similarity

methionyl-tRNA formyltransferase activity (molecular function, GO:0004479)
- fmt (Methionyl-tRNA formyltransferase): enables, ISS
